Organism: Homo sapiens
Source: miEAA, miRWalk GO mature

microRNAs (7):
hsa-miR-150-5p, hsa-miR-17-3p, hsa-mir-186, hsa-miR-186-5p, hsa-miR-26b-5p, hsa-miR-335-5p, hsa-miR-98-5p

microRNA set: GO0001614 purinergic nucleotide receptor activity
